Organism: Homo sapiens
Source: Harmonizome dataset GeneRIF Biological Term Annotations
Set type: biological term
Association: gene-biological term associations from literature-supported statements describing functions of genes
Measurement: association by literature curation

Genes (450):
ABHD5, ACACA, ACACB, ACE, ACKR3, ACOT11, ACP1, ACP5, ACTA1, ACTA2, ACVR1C, ADAM12, ADIPOQ, ADIPOR1, ADIPOR2, ADM, ADORA1, ADORA2B, ADRA2B, ADRB3, AGPAT2, AGT, AGTR1, AGTRAP, AKR1B1,
AKR1C1, AKR1C2, AKR1C3, ALOX12, ALOX15, ALOX5, ALPL, ANGPT1, ANGPTL2, ANGPTL3, ANGPTL4, AOC3, APLN, APOA1, APOA2, APOB, APOC1, APOE, APP, APPL1, AQP7, AQP9, AR, ARSA, ASIP,
AZGP1, BAMBI, BGLAP, BID, BMP2, BMP4, BMP6, BMP7, BRCA1, BSCL2, C14orf180, C1QTNF1, C1QTNF12, C1QTNF3, C3, C4A, CALCA, CALCB, CASP1, CASR, CAV1, CAVIN1, CCL2, CCL5, CCN3,
CCN5, CCR1, CCR2, CCR5, CD14, CD163, CD24, CD36, CD40, CD40LG, CD44, CD68, CDK4, CDKN2A, CDKN2B, CDX4, CEBPA, CES1, CFB, CFH, CHI3L1, CIDEA, CIDEC, CLEC4E, CLN3,
CLOCK, CNR1, CNR2, COL1A1, COL6A3, CORIN, CRP, CRY1, CSPG4, CTF1, CTSS, CX3CL1, CX3CR1, CXCL12, CXCL5, CXCL8, CXCR3, CXCR4, CYBA, CYP17A1, CYP19A1, CYP2E1, DAGLA, DCX, DEPP1,
DGAT1, DIO2, DKK1, DLK1, DRD2, DUSP29, EDN1, EGFL6, EGFR, EGR1, EGR2, EGR3, ENPP1, ENPP2, EPOR, ERFE, ERO1B, ESR1, ESR2, FAAH, FABP4, FADS2, FAF2, FASN, FFAR3,
FFAR4, FGF2, FGF21, FGFR1, FLT1, FNDC5, FOXA3, FOXC2, FTO, G0S2, GBF1, GCG, GDF15, GGT1, GH1, GHRL, GIP, GIPR, GLP1R, GNAS, GPBAR1, GPD1, GPNMB, GPS2, GPT,
GRB14, GRN, GSK3A, GSK3B, GSTA4, H6PD, HAMP, HBEGF, HCAR1, HCAR2, HCAR3, HDAC3, HDAC6, HEXB, HIF1A, HLA-G, HMGA2, HMGB1, HP, HSD11B1, HSD11B2, HSD17B1, HSPD1, ICAM1, IFNB1,
IGF1, IGFBP2, IGFBP3, IGFBP4, IKBKB, IL10, IL15, IL15RA, IL18, IL1B, IL1RN, IL22, IL33, IL6, INHBA, INHBB, INS, INSR, IRF4, IRS1, ITGA5, ITGAD, ITGAM, ITGAX, ITGB1,
ITIH5, ITLN1, KDR, KISS1, KLF14, KLF2, KLF4, KRT7, LCN2, LEP, LEPQTL1, LEPR, LGALS12, LIF, LIPE, LIPG, LMNA, LPIN1, LPL, LRP1, LTF, LYRM1, MAOA, MAP2K4, MAP3K5,
MAP3K8, MAPK1, MAPK14, MAPK3, MAPK8, MBD6, MBOAT4, MC4R, MDM2, MEDAG, MGLL, MIF, MIR145, MIR146B, MIR196A1, MIR196A2, MIR21, MIR22, MIR222, MIR378A, MIR451A, MIR486-1, MIR486-2, MITF, MLXIPL,
MMP1, MMP12, MMP2, MMP3, MMP9, MRC1, MRTFA, MT1E, MYD88, NAIP, NAMPT, NANOG, NCOR1, NCOR2, NEGR1, NELL1, NFKB1, NGF, NLRP3, NMB, NNMT, NOD1, NOS1, NOS2, NOS3,
NOX4, NPFFR2, NPPA, NPR1, NPR3, NPY, NPY1R, NR0B2, NR1D1, NR1H3, NR3C1, NR3C2, NR4A1, NR4A2, NR4A3, NRXN3, NTF3, NTN1, NUCB2, OLR1, ORM1, OSM, PCK1, PCSK9, PCYT1A,
PDE3B, PDGFA, PDGFB, PER2, PIGC, PIM1, PLA2G2A, PLAAT3, PLAUR, PLIN1, PLIN2, PLIN3, PNPLA2, PNPLA3, PON1, POU2F1, POU5F1, POU5F1B, PPARA, PPARD, PPARG, PPARGC1A, PRKAA1, PRKAB1, PRKAR1A,
PRL, PRLR, PTGDS, PTPN1, PTX3, RARA, RARRES2, RB1, RBP4, RETN, RPS6KB1, RUNX2, S100A9, S100B, SAA1, SCD, SELE, SELENOS, SERPINA12, SERPINE1, SERPINF1, SFRP4, SHC1, SHH, SIRT1,
SIRT2, SLC16A1, SLC16A2, SLC25A10, SLC28A1, SLC28A2, SLC28A3, SLC29A1, SLC29A2, SLC2A1, SLC2A10, SLC2A12, SLC2A4, SOCS1, SOCS3, SP1, SP3, SP7, SPARC, SPP1, SREBF1, SRGN, SST, ST2, STAB1,
STC1, STEAP4, STMN1, STXBP3, SULT1E1, SUMO1, TAC1, TACR1, TAS1R2, TAS1R3, TBC1D4, TBX15, TBX3, TCF7L2, TGFB1, TGFBR1, THBS1, THRA, TLR2, TLR4, TNC, TNF, TNFAIP3, TNFRSF11B, TNFRSF12A,
TNFRSF1A, TNFRSF1B, TNFSF12, TNFSF13, TNMD, TP53, TPO, TPP1, TSHR, TWIST1, UCN, UCP1, UCP2, UCP3, UGT2B28, UNC5B, VCAM1, VCP, VDR, VEGFA, WARS1, WDTC1, WNT5A, ZFP36, ZNRF3

Gene set: adipose
